# WP673 ErbB signaling pathway

Organism: Homo sapiens
Source: miEAA, miRWalk Pathways mature

microRNAs (157):
hsa-miR-99b-5p, hsa-miR-520h, hsa-miR-181a-5p, hsa-miR-28-5p, hsa-miR-149-5p, hsa-miR-505-5p, hsa-miR-769-5p, hsa-miR-30c-5p, hsa-miR-18a-3p, hsa-miR-21-5p, hsa-miR-20a-5p, hsa-miR-23b-3p, hsa-miR-942-5p, hsa-miR-15b-5p, hsa-miR-372-3p, hsa-miR-451a, hsa-miR-342-3p, hsa-miR-125b-5p, hsa-miR-302d-3p, hsa-miR-433-3p, hsa-miR-194-5p, hsa-let-7e-5p, hsa-miR-520b-3p, hsa-miR-101-3p, hsa-miR-146b-5p,
hsa-miR-331-3p, hsa-miR-22-3p, hsa-miR-519e-3p, hsa-miR-519d-3p, hsa-miR-375-3p, hsa-miR-132-3p, hsa-miR-221-3p, hsa-miR-30a-5p, hsa-let-7b-5p, hsa-miR-657, hsa-let-7c, hsa-miR-519a-3p, hsa-miR-203a-3p, hsa-miR-24-3p, hsa-let-7a-5p, hsa-miR-181d-5p, hsa-miR-19a-3p, hsa-miR-424-5p, hsa-miR-199a-3p, hsa-miR-548d-3p, hsa-miR-193b-3p, hsa-miR-106b-5p, hsa-miR-27a-3p, hsa-miR-345-5p, hsa-miR-205-5p,
hsa-miR-24-2-5p, hsa-miR-29c-3p, hsa-miR-143-3p, hsa-miR-155-5p, hsa-miR-10b-5p, hsa-let-7g-5p, hsa-miR-335-5p, hsa-miR-519c-3p, hsa-miR-299-5p, hsa-miR-98-5p, hsa-miR-96-5p, hsa-miR-144-3p, hsa-miR-484, hsa-miR-26b-5p, hsa-miR-145-5p, hsa-miR-26a-5p, hsa-miR-34b-3p, hsa-miR-298, hsa-miR-222-3p, hsa-miR-296-5p, hsa-miR-744-5p, hsa-miR-572, hsa-miR-1-3p, hsa-miR-186-5p, hsa-miR-20b-5p,
hsa-miR-34b-5p, hsa-miR-429, hsa-miR-93-3p, hsa-miR-503-5p, hsa-miR-744-3p, hsa-miR-639, hsa-miR-15a-5p, hsa-miR-99a-5p, hsa-miR-423-3p, hsa-let-7c-5p, hsa-miR-199a-5p, hsa-miR-215-5p, hsa-miR-29a-3p, hsa-miR-126-3p, hsa-miR-324-5p, hsa-miR-378a-3p, hsa-miR-330-5p, hsa-miR-182-5p, hsa-miR-17-5p, hsa-miR-10a-5p, hsa-miR-615-3p, hsa-miR-33a-5p, hsa-miR-92b-3p, hsa-miR-125a-5p, hsa-miR-497-5p,
hsa-miR-302a-3p, hsa-miR-17-3p, hsa-miR-7-5p, hsa-miR-129-1-3p, hsa-miR-320b, hsa-miR-320a-3p, hsa-miR-133a-3p, hsa-miR-877-3p, hsa-miR-363-3p, hsa-miR-196a-5p, hsa-miR-34a-5p, hsa-miR-140-3p, hsa-miR-766-3p, hsa-miR-103a-3p, hsa-miR-425-5p, hsa-miR-148a-3p, hsa-miR-1229-3p, hsa-let-7f-5p, hsa-miR-192-5p, hsa-miR-520a-3p, hsa-miR-93-5p, hsa-miR-214-3p, hsa-miR-92a-3p, hsa-miR-106b-3p, hsa-miR-34c-5p,
hsa-miR-423-5p, hsa-miR-449c-5p, hsa-miR-519b-3p, hsa-miR-515-3p, hsa-miR-135a-5p, hsa-miR-654-3p, hsa-miR-181b-5p, hsa-miR-877-5p, hsa-miR-16-5p, hsa-miR-190a-5p, hsa-miR-199b-5p, hsa-miR-301b-3p, hsa-miR-559, hsa-miR-133b, hsa-miR-208a-3p, hsa-miR-193a-3p, hsa-miR-218-5p, hsa-miR-208b-3p, hsa-miR-1914-3p, hsa-miR-505-3p, hsa-miR-152-3p, hsa-miR-138-5p, hsa-miR-542-5p, hsa-miR-326, hsa-miR-106a-5p,
hsa-miR-100-5p, hsa-miR-128-3p, hsa-miR-122-5p, hsa-miR-124-3p, hsa-miR-421, hsa-miR-146a-5p, hsa-miR-1260b
